nuclear fragmentation involved in apoptotic nuclear change
Homo sapiens, Gene Ontology annotations

The breakdown of the nucleus into small membrane-bounded compartments, or blebs, each of which contain compacted DNA.

Identifier: GO:0030264
Synonyms: apoptotic nuclear fragmentation; nucleus fragmentation
Parent terms: is a nuclear membrane organization; part of apoptotic nuclear changes
Aspect: biological process
Evidence codes: ISS sequence or structural similarity

Genes annotated directly (1):
- GPER1 (G protein-coupled estrogen receptor 1): involved in, ISS
